# Iron Level Result

Organism: Homo sapiens
Source: Harmonizome dataset DisGeNET Gene-Phenotype Associations
Set type: phenotype
Association: gene-phenotype associations curated from genetic association studies
Measurement: genetic association by data aggregation from genome-wide association and other genetic association studies

Genes (9):
TMPRSS6, TYR, SLC17A1, HFE, TF, TFR2, CDV3, ABCG5, RAB6B

Link: https://www.disgenet.org/browser/0/1/0/C0428578
